Disease: third cranial nerve disease
Species: Xenopus tropicalis
Database: Alliance of Genome Resources disease annotations
Description: Diseases of the oculomotor nerve or nucleus that result in weakness or paralysis of the superior rectus, inferior rectus, medial rectus, inferior oblique, or levator palpebrae muscles, or impaired parasympathetic innervation to the pupil. With a complete oculomotor palsy, the eyelid will be paralyzed, the eye will be in an abducted and inferior position, and the pupil will be markedly dilated. Commonly associated conditions include neoplasms, CRANIOCEREBRAL TRAUMA, ischemia (especially in association with DIABETES MELLITUS), and aneurysmal compression. (From Adams et al., Principles of Neurology, 6th ed, p270)
Identifier: DOID:562
Synonyms: cranial nerve III diseases; disorder of oculomotor nerve; oculomotor nerve disease; Oculomotor Nerve Disorder; oculomotor nerve disorders; Oculomotor Nerve Palsies
Parent terms: is a ocular motility disease; is a cranial nerve disease
Evidence codes: IEA electronic annotation

Associated genes (1):
- ntrk2 (neurotrophic receptor tyrosine kinase 2): marker via orthology, IEA based on Ntrk2 (Rno)
